Set: SC-185 (BCL3)
Species: Homo sapiens
Database: Harmonizome dataset NURSA Protein Complexes
Set type: protein complex
Association: protein-protein complex associations by identification of protein in complex recovered using IP-MS
Measurement: protein complex by immuno-precipitation followed by mass spectrometry

Genes (165):
ACTB, ACTL6A, AKAP8L, ARHGEF18, ARID4B, ATXN1L, BAG6, BAZ1B, BCL3, C4A, CALML5, CAMK2D, CAVIN1, CBR1, CCAR1, CCAR2, CCNA2, CCNB1, CDK18, CDK2, CDKN1C, CIC, CLTC, COBLL1, CRY2,
CUX1, DCD, DDB1, DDX39A, DDX5, DHX9, DLST, DSG1, DSP, DUSP23, EDC4, EEF1A1, EEF1G, EIF4A1, EPRS1, EXOSC3, EXOSC4, F5, FLNA, FLNB, GATAD2B, GCH1, GET4, GRIPAP1, GTF2I,
GTF3C5, H2AC12, H2BC13, HCFC1, HDAC1, HNRNPH2, HNRNPM, HNRNPU, HRNR, HSP90AB1, HSPA1A, HSPA5, HSPA8, HSPB1, JUP, KLF16, LMNA, LOC100289290, MAD1L1, MDC1, MMP2, MTHFS, MTREX, MYH11, NAE1,
NDRG1, NFKB1, NFKB2, NMNAT1, NPM1, NUCLEOLIN, NUMA1, PARVB, PBRM1, PCBP1, PCBP2, PCMTD2, PDS5A, PER1, PRPF19, RAB37, RAD21, RBBP4, RBBP7, RELA, RFC5, RGL2, RGS9, RPL10A, RPL11,
RPL12, RPL14, RPL7, RPL8, RPLP0, RPLP2, RPS10, RPS12, RPS13, RPS14, RPS19, RPS25, RPS28, RPS3, RPS4X, RPS8, RPS9, RUVBL1, RUVBL2, SACK1H, SAMD1, SAP130, SCRIB, SEC16A, SETX,
SF3A1, SF3A2, SF3A3, SF3B1, SF3B2, SF3B3, SF3B4, SH3BP1, SHROOM3, SIN3A, SMARCB1, SMARCC2, SMARCE1, SNRPA1, SNRPB, SNRPB2, SNRPE, SUDS3, SYNCRIP, TAF10, TAF4, TAF6, TAF9, TARDBP, TBL1XR1,
TOP2A, TOP2B, TP53, TRIM21, TRIM28, TRRAP, TUBA1C, TUBB, TUBB2A, TUBB3, TUBB4B, UBE2O, UBL4A, UBQLN1, UBR5
